# renal protein absorption

Organism: Sus scrofa
Source: Gene Ontology annotations
Aspect: biological process
Evidence codes: IBA biological aspect of ancestor

A renal system process in which proteins are taken up from the collecting ducts, glomerulus and proximal and distal loops of the nephron. In non-mammalian species, absorption may occur in related structures (e.g. protein absorption is observed in nephrocytes in Drosophila, see PMID:23264686).

Genes annotated directly (1):
- AMN (amnion associated transmembrane protein): involved in, IBA

Further genes annotated to more specific terms (1):
EDNRA

Identifier: GO:0097017
Parent terms: is a renal absorption
Child terms with annotated genes: renal albumin absorption (1)
